Organism: Danio rerio
Source: Alliance of Genome Resources disease annotations
Evidence codes: IEA electronic annotation

Associated genes (3):
- ccl35.1 (chemokine (C-C motif) ligand 35, duplicate 1): marker via orthology, IEA based on CCL4 (Hsa)
- ccl35.2 (chemokine (C-C motif) ligand 35, duplicate 2): marker via orthology, IEA based on CCL4 (Hsa)
- cd4-1 (CD4-1 molecule): implicated via orthology, IEA based on Cd4 (Rno)

Further genes annotated to more specific terms (16):
cyp1a mhc1uba mhc1uma mhc1zba mhc1zca mhc1zda mhc1zea mhc1zfa mhc1zja pstpip1a pstpip1b sod2 tap1 tap2a tap2c tap2t

Disease: septic arthritis
An arthritis that involves infection by a pathogen located in joint.
Identifier: DOID:813
Synonyms: Bacterial Arthritis; infectious arthritis; Suppurative Arthritis; viral arthritis
Parent terms: is a arthritis
Child terms with annotated genes: PAPA syndrome (2); reactive arthritis (14)
